Urocitellus undulatus: curated Gene Ontology annotations
Source: UniProt-GOA
Evidence codes: ISS sequence or structural similarity

mitochondrial inner membrane (cellular component, GO:0005743)
- MT-CYB (Cytochrome b): located in, ISS
